Organism: Homo sapiens
Source: Harmonizome dataset GeneSigDB Published Gene Signatures
Set type: PubMedID
Association: gene-PubMedID associations by PubMedID of publication reporting gene signature
Measurement: association by data aggregation

Genes (1145):
TNRC6C, DNMT3B, PPOX, TTC28, WDR74, SKP2, WWC2, ATPAF2, MTRES1, CHMP6, RBM39, PRR14, ZFP2, CCDC93, MNDA, NKX2-3, TP53INP2, FSTL1, DLST, THOC7, DGKZ, NFKBIA, CHERP, RTF2, TTLL3,
SKA2, CHPT1, BPTF, TUBB2A, FBXW2, GFM1, RALGPS2, ATP13A1, UBC, DIPK1B, IFT46, DGKA, RPS4Y2, SAP18, CD2BP2, HIP1R, PABPC1, HPS4, ADCY3, CCL27, NDUFA8, SIGIRR, CENPT, PICK1, WIPI1,
GRIPAP1, MTX1, ANKRD33B, RUNX2, DUS1L, SPTAN1, ARMCX4, NPC1, PGP, SARS1, PSMD7, SIRT7, CTR9, GET4, GTPBP3, TEAD2, MLEC, CCDC77, LLGL2, UFC1, STK4, LIMD2, ARHGAP4, RAMP1, CBX6,
PMPCA, TMEM205, FLT3, MRPL41, COG1, NIN, HAGH, DNAH8, PBDC1, ZNF704, AP1G2, GANC, COX19, LUC7L2, SREK1, SLC44A2, NPEPL1, NDUFB7, TBC1D20, B2M, UQCR11, PMM1, SAFB2, FAM117A, PAGR1,
SOX4, GRK2, PHKA2, ETNK1, GFI1, BAG6, RNASEH1, PARP3, ACP2, ELOB, EMC8, MIR25, COX6A1, FES, SLC4A2, CSAD, DHX57, CD37, ZNF771, RBCK1, ZNF207, PITPNM1, HMG20A, RPS15, DRG2,
LPCAT3, HDAC5, GADD45B, RMDN1, TIMM8B, ZNF706, MRPL12, GIGYF1, GMIP, ATP6V1G1, ZFP1, IER3IP1, PRKRIP1, PLEKHG2, DDX46, C1orf174, STRA13, EIF2B2, UROD, PRPSAP1, GEMIN7, SVBP, B4GALT3, PFDN6, TCOF1,
RRAS, CIT, SRRM1, ADCY9, SFI1, ZNFX1, SPATA13, MRPS18A, PRIM1, MYO9B, CYB5R3, TGDS, EIF6, MAP1LC3B, UTP11, INTS6L, SCNM1, TNPO3, BACE1, AATF, RAB6B, TIMM50, GCNT2, KIF22, AQR,
ZNF276, SURF1, ATP5MF, MROH1, FKBP2, SERF2, CD320, SIVA1, FN1, SLU7, MED11, EIF3K, PTDSS2, ZNF7, TBCB, IL17RE, COPS6, TBC1D17, GTPBP6, ASPH, PRX, ARID2, SIKE1, ELK4, PRRT2,
MRPL3, TRIM39, GPX2, MXD3, JAK3, SPTBN1, GPSM1, UCKL1, EBI3, IRF3, AGBL5, ARRB2, CACNA1A, VPS18, SLC50A1, DDX27, ZFAND2B, HMGXB3, COPS7B, TBL3, NSMCE1, IRF8, DHPS, UBA52, CTC1,
TYMS, IFI35, SERPINF1, SLC43A3, TNIP1, ZRANB1, ZNF821, CBARP, CTSZ, MYG1, POLR2C, VDR, PHLDB1, DDX41, POLR2K, MIR126, THYN1, MBTD1, PDXK, BRMS1, ZNRD2, ABHD8, BCKDK, VAMP2, ITGB5,
PHF10, ZPR1, MIR142, DCTPP1, NCOA1, LZTS2, PEX6, GBA2, OFD1, KIFAP3, SLC39A4, HYI, INPP4A, EPHB2, NDUFA3, PRODH, TBC1D24, NUP133, SLC25A28, GDPD3, FDX2, POLB, PHF23, POLR2E, BICD2,
GGNBP1, TIMM10B, UQCRQ, MRPL49, SDHB, DPYS, HUWE1, RIPOR1, NDUFS8, CYTH1, TARBP2, TRAPPC5, MIR671, MRPL20, RASA2, PELP1, PURA, LSP1, CHCHD1, SLC9B2, PTPRCAP, MAD2L2, STUB1, ATAD3A, MPRIP,
SUPT20H, ERBIN, RCAN3, RPS13, SP4, CLCF1, EDEM2, MBTPS1, TMEM234, PRPF8, H4C9, RNH1, POLE, HMGA2, RGL2, MFSD6, RCC2, CDC20, SNF8, EMG1, STAT6, UQCC2, NCKAP1L, COA3, CA3,
COMMD4, SNRNP27, SCYL1, STARD8, ARHGAP9, REXO1, FERMT3, SGF29, ATG16L1, TIMM17B, MAP1LC3A, RBM19, FABP5P2, CSF2RA, PPP1R3F, HDDC2, RHEBL1, PTPN21, CORO1B, FGD1, CORO1A, ELAC2, RPS25, SAC3D1, SNORA57,
MRI1, ENTPD7, INTS11, HDAC1, EMC4, MDP1, ERCC3, FOXP1, METTL1, ABHD14A, TCF19, XAB2, CDK2AP2, C1orf35, CLCC1, CA9, ABHD6, PET100, GMCL1, NGDN, GTF3C5, PINX1, IL18R1, YPEL3, H2AC6,
NINJ1, DCTN6, SFXN2, C12orf57, KCNAB2, HAUS4, WDR4, ADPRS, MRPL22, TMEM219, ANKRD24, GRAMD1A, SLC6A13, BUD31, NFIX, YIPF4, DNPEP, UIMC1, TMLHE, STX4, MVB12B, LXN, IFT172, WDR45, TCF4,
PHC2, MBD1, TSC2, TACC3, COL4A2, PARP8, NDUFS5, RABEPK, FAM234B, COPE, METTL17, RELL1, PXN, GSTA4, LMNA, NDUFA13, PCBP4, BMP1, NCOR1, ANKS3, DNAJC15, TCIRG1, TERF2, ST8SIA4, LSM4,
DYNLT1, AIRN, RPGRIP1, NTAN1, MED1, RHBDF1, SF3B5, IFNAR2, DNTTIP1, GLIS2, SATB1, CHRAC1, MYDGF, MTA3, ANXA9, HMGCL, CLK3, COPS8, ERI3, MRPL43, SIPA1, COA7, AKR1B10, BCKDHA, DDX54,
SMYD5, GGT5, FHIP1B, RFXANK, MIIP, BRPF1, NELFA, NDUFA11, DDB2, FASN, FXR2, H2AJ, VRK2, MYH9, NDUFS7, SIDT2, VPS9D1, INHBA, SNW1, GPS2, EIF4E2, FLYWCH2, FYB1, MGME1, ZNF566,
NDUFA7, DDHD2, MRPS7, PSTPIP1, TMEM141, PAXIP1, B3GAT3, LRWD1, TSHZ1, ZNF148, DMTF1, MTERF2, TAP1, DHX38, PHLDA2, HEXD, THAP7, ABHD15, GPSM3, CAPRIN2, MTF1, LGALS1, AURKAIP1, PNKD, NUDT6,
CAMK1D, ALAD, POLR2I, MPG, KMT2C, CHKA, TNRC6A, UBAC1, IVD, MATK, ANXA6, FBP1, KLF13, RASGRP2, ATP13A2, PREB, HAUS5, CLPP, VPS29, AAR2, SAP30BP, POLK, H4C11, MCRIP2, DNASE1L1,
ZSWIM7, MAP7D1, CCM2, TEN1, LGALSL, LSM7, ECD, GTF2F1, FCHO1, CENATAC, NDST2, MRPL57, ZYG11B, PPP5C, C19orf53, SCRIB, RNF25, DDX24, INTS1, WRAP73, GFUS, RPS27, GBA1, PFKFB1, AP2B1,
EMSY, ARAF, APBA3, DTYMK, ZBTB17, COX6B1, PPP1R14B, NT5C, CCDC142, MTHFR, REX1BD, HIGD2A, MRPL58, CAMK2G, PLEKHO1, DUSP18, CELF1, RRAD, ITPR2, TOR1A, RABL6, NRF1, TSEN15, CD86, TIMELESS,
CUL7, XPO6, ZFTRAF1, SYS1, PPARGC1A, MXD4, CFAP141, TIMM13, TOR1B, SOCS2, EFTUD2, GSTT2, IFI16, SMAD4, VPS39, SLC39A7, LAP3, VAMP8, SAPCD1, AKIP1, CD79B, DVL1, SRA1, FLII, NKIRAS1,
CARNS1, RELB, DCTN3, AP2A2, GLG1, PITX2, XRCC1, RNPEPL1, DEAF1, TIMM17A, PLPP3, LATS2, STOML2, DDRGK1, RABEP2, MRPL52, TCEAL9, HTATSF1, SMPD2, KRI1, MLLT11, PPP2R3A, DNM2, COMMD1, PLXNB2,
MIR339, DCTN1, RNASEH2C, UPP1, GTF2IRD1, RFXAP, NEURL4, FASTKD2, SRP14, TM7SF2, CXCL12, COX4I1, ARFGAP2, COX14, EIF2AK1, SYNE1, ARL6IP4, TRAPPC6A, HOXA5, EXOSC8, SUGP2, CEP131, CERS4, RPL27A, EDC4,
PTRH1, CKLF, KLC4, NRK, EXOSC10, OVGP1, BEX3, COG2, RFC4, BOLA2, LRRC8A, UBE2J2, CCSAP, PSMD3, CYBA, TRAPPC2L, ORC6, NUDT8, DLGAP5, GRB10, ZC3H11A, CC2D1A, MUM1, ENC1, PPP1CA,
ATP6V0A2, LTB, UPF1, MRPS24, RECQL4, PPIB, GIT2, KRT8, POLA2, BNIP1, APLF, SSNA1, CLCN5, NAXD, TRIOBP, GLB1, AGFG2, ACVR2B, CIB1, NTMT1, NES, DTX2, XDH, TUT1, KMT5C,
RGCC, CDK5, VPS16, HGF, CRAMP1, CASP6, EMP3, ABHD16A, NAA10, SACK1E, EWSR1, ZNF23, SCAND1, CIAO2B, BRD8, PSMG4, VPS11, UQCR10, C19orf44, ARID3B, EGFL8, MTMR14, HJURP, NCOR2, IGHMBP2,
PIAS3, ANAPC5, BAIAP2, DDX49, SMDT1, CHCHD10, MRPS16, RPL14, FBXL15, PRKAB1, PPIE, MRPS9, FBRS, ATXN7L3B, GFER, PBRM1, ARGLU1, MED12, TIMM44, TSPAN4, HDGFL2, MAN2C1, DAZAP1, NKTR, SRRT,
DKKL1, MICOS13, RMND1, FAM193B, DENND1A, METAP1D, NECAP2, FGF11, SAP25, EXOSC4, FYCO1, ANKZF1, ANTKMT, TP53I13, RPL37A, SPOUT1, MYL12B, DDX4, LSM10, UNC119, WWOX, CAD, TMEM214, NGRN, NDUFB8,
ENG, RPS7, VPS28, PHB1, PABPN1, RPL35A, MYO1G, OTUD7B, IRAK1, ELOF1, PYCR2, LSS, KIF23, C1orf159, DDIT3, KAT2A, KAT7, PRKD2, NIPBL, KIF2C, DPY30, VAMP4, ERGIC2, MAP4K4, COMT,
SIRT3, MRPL44, C7orf25, LDB1, ENTREP3, POLR2F, SYNJ2BP, TTLL1, SMARCA4, THTPA, MRPL33, MECR, DLGAP4, MEF2D, TECPR1, RPAP1, TMEM184C, MTO1, HLA-DOA, CCDC22, NBEAL2, ECE1, CCDC107, GPR137B, SREBF1,
ZDHHC9, VILL, PHKG2, ABCF1, ZNF106, EVI5, EIF4EBP1, SLC40A1, RP9, CALM3, GPLD1, WDHD1, ABTB1, LONP2, LST1, RDM1, MTOR, CCDC12, PTPRVP, ATP5F1D, CPSF2, MVP, PKN1, NOP10, CBY1,
TMEM80, RANBP3, H2AZ2, ADAR, ISYNA1, ZC3H18, MLLT10, IL16, PPCDC, DSTYK, ZSCAN21, KAZALD1, DHX16, PLA2G6, ZNF442, PSMB10, PTPRS, VPS41, RAD54L, PFDN5, SETD4, CDK16, TOMM5, NDUFV3, LIMD1,
ST3GAL5, EIF3G, MED8, NHP2, NIBAN2, DPM2, MED16, MAN2B1, PSMB5, TMEM208, KIFC1, STARD5, CAPG, MINDY1, COX7C, PRPF40B, ODF2L, DMAP1, SMARCB1, NOTCH3, VAMP5, NDUFA12, GALNT3, CAMSAP1, SH3GLB2,
POLR3K, U2AF1L4, MAT2A, LEMD2, CYC1, CCND2, RTCB, EDF1, SLC16A6, TGFB1, TRIM41, NOL12, USP19, CAMKK2, PSMD8, HGFAC, WDFY2, SLC19A1, SH2B1, ZFHX3, MYO7A, PDHB, VIM, TALDO1, SHFL,
EXOSC1, TOMM40, POLR3A, TMEM223, PRPF38B, NISCH, JAG2, TLE2, MRPS26, PSRC1, LAS1L, MED21, POU2F1, PYCARD, RBBP6, CARD19, LMBR1L, RAPGEF1, PDE6D, CUEDC2, POLR2J, ERAL1, NAT9, PLD2, MAP1S,
MRPL2, IP6K1, POMGNT1, HELZ, P3H3, RASA4, MRPS15, SDC1, LUC7L3, EIF3I, FGFR1OP2, PAFAH1B3, TRMT1, FXN, RRBP1, ARHGAP45, INPP5K, PIN1, PIGH, IDH3G, CLCN2, MFAP3, RALBP1, MVB12A, MRPS11,
PCYT2, MAP2K2, ADGRE5, GNA11, CDADC1, TRPV2, METTL25B, RUFY1, HDAC6, SPAG5, AHNAK, RPL35, MCRS1, PRXL2B, NT5C3B, CHKB, RIPK3, ANAPC2, ADA, APH1A, ACAA2, ARHGEF25, ERCC6L, POLD1, PTCD2,
VCF1, GTF3C2, ZBTB20, TAOK3, E4F1, PRELID1, ECH1, DNA2, MLXIP, BACC1, RBP1, DDT, LRP1, UNC45A, FAM114A2, ATP6V0B, DHX30, ACY1, RNF135, PSEN1, FDXR, COL1A2, PSMB6, POLD3, ABCA3,
TAMALIN, BORCS7, RILPL2, STK11, GARIN5B, TWF2, NAGK, COL4A1, MMAA, RAD52, YPEL1, C6orf136, TEX9, METTL27, NEU1, HINT1, CENPA, PPIL2, EXOSC5, TTC39B, ZDHHC12, NDUFB10, RAD23A, HOOK2, CCDC102A,
P2RY14, ATG2A, ARAP1, TIA1, FAAP20, CAPN15, PHGDH, PEX16, SLC25A19, TNFRSF13C, PTPN18, MMP2, TELO2, PBXIP1, PRR3, NDUFB2, C8orf33, COX5B, TSPO, SUPV3L1, PITPNC1, EIF2AK4, FOXK2, NDUFAB1, PSMG3,
PGLS, ABCD4, AUP1, NUBP1, RPS14, GPX4, GADD45GIP1, IFNAR1, CDT1, NCF4, PURB, PRADC1, CDC37L1, MEA1, MCM3AP, PMS2, LZTR1, NFKB2, RIOK1, BLM, ATP6V1F, MRPS34, HEATR6, PPP2CA, SON,
CIAO3, SART1, PHIP, KLHDC4, ETHE1, HMBS, RBM28, RRP1, NSUN5, TRPC2, CSNK2A2, SPNS1, SNORA62, AIMP1, OGT, SYCE2, RABAC1, VARS1, MYO10, TMEM160, RGS2, SMIM11, MRPL28, CIP2A, RING1,
SNRPB, SUPT5H, EIF2B4, SIRT2, OLA1, PTOV1, EMILIN1, HOXA7, SELENOH, GNB2, ABCA7, NCAPH, PCK2, PHYKPL, TIRAP, POP7, CSNK1G2, FKBP4, TPCN1, AKAP8L

Gene set: 17676974-TableS2
Study: PMID:17676974
Link: http://genesigdb.org/genesigdb/signaturedetail.jsp?signatureId=17676974-TableS2
